abnormal sperm mitochondrial sheath morphology
Mus musculus (genes given as human orthologs), Harmonizome dataset MPO Gene-Phenotype Associations

any structural anomaly or impairment of the tightly packed helical sheath of ATP-producing mitochondria restricted to the midpiece of the sperm flagellum (Mammalian Phenotype Ontology, MP_0009832)

Link: http://www.informatics.jax.org/searches/Phat.cgi?id=MP:0009832
Set type: phenotype
Association: gene-phenotype associations from phenotyping studies of knockout mice
Measurement: association by various assays depending on phenotype

Genes (20):
GOPC, SELENOP, TMF1, AKAP4, LRP8, AGFG1, VDAC3, SLIRP, NECTIN2, SLC26A8, NSUN7, RXRB, MNS1, SEPTIN4, CNOT7, GPX4, DPY19L2, TALDO1, PPP1CC, ODF1
